Organism: Macaca mulatta
Source: Gene Ontology annotations
Aspect: biological process
Evidence codes: IBA biological aspect of ancestor; IEA electronic annotation

Genes annotated directly (4):
- LOC699676: involved in, IBA; IEA
- SIX2 (SIX homeobox 2): involved in, IEA
- DDIT3 (DNA damage inducible transcript 3): involved in, IEA
- LOC697008 (pyrroline-5-carboxylate reductase 2 pseudogene): involved in, IBA; IEA

Genes annotated directly: involved in, IBA (5):
CDX1, CDX2, CDX4, CER1, KRIT1

Further genes annotated to more specific terms (17):
- MESP1 (mesoderm posterior bHLH transcription factor 1)
- TDRD7 (tudor domain containing 7)
- TDRD5 (tudor domain containing 5)
- WNT5A (Wnt family member 5A)
- MESP2 (mesoderm posterior bHLH transcription factor 2)
- ZIC3 (Zic family member 3)
- SHH (sonic hedgehog signaling molecule)
- TDRKH (tudor and KH domain containing)
- TBX3 (T-box transcription factor 3)
- TDRD1 (tudor domain containing 1)
- TASOR (transcription activation suppressor)
- PRICKLE1 (prickle planar cell polarity protein 1)
- TDRD6 (tudor domain containing 6)
- FZD5 (frizzled class receptor 5)
- LHX1 (LIM homeobox 1)
- NEUROG1 (neurogenin 1)
- TIFAB (TIFA inhibitor)

GO term: anterior/posterior axis specification
The establishment, maintenance and elaboration of the anterior/posterior axis. The anterior-posterior axis is defined by a line that runs from the head or mouth of an organism to the tail or opposite end of the organism.
Identifier: GO:0009948
Parent terms: is a axis specification; part of anterior/posterior pattern specification
Child terms with annotated genes: oocyte anterior/posterior axis specification (5); anterior/posterior axis specification, embryo (11); polarity specification of anterior/posterior axis (1); somite rostral/caudal axis specification (2); primitive streak formation (3)
